Organism: Homo sapiens
Source: miEAA, miRBase Seed family mature

microRNAs (1):
hsa-miR-4727-5p

microRNA set: UCUGCCA
